Organism: Homo sapiens
Source: Human Phenotype Ontology gene annotations

Genes with this phenotype in their diseases (22):
- AAGAB (alpha and gamma adaptin binding protein): Punctate palmoplantar keratoderma type 1 (ORPHA:79501, very rare)
- ATM (ATM serine/threonine kinase): Familial colorectal cancer Type X (ORPHA:440437, occasional)
- BMPR1A (bone morphogenetic protein receptor type 1A): Familial colorectal cancer Type X (ORPHA:440437, occasional)
- BRCA2 (BRCA2 DNA repair associated): Familial colorectal cancer Type X (ORPHA:440437, occasional)
- CHEK2 (checkpoint kinase 2): Familial colorectal cancer Type X (ORPHA:440437, occasional)
- COL14A1 (collagen type XIV alpha 1 chain): Punctate palmoplantar keratoderma type 1 (ORPHA:79501, very rare)
- EPCAM (epithelial cell adhesion molecule): Lynch syndrome (ORPHA:144, occasional)
- FGFR1 (fibroblast growth factor receptor 1): Encephalocraniocutaneous lipomatosis (ORPHA:2396, frequent)
- KRAS (KRas proto-oncogene, GTPase): Lynch syndrome (ORPHA:144, occasional); Encephalocraniocutaneous lipomatosis (ORPHA:2396, frequent)
- MLH1 (mutL homolog 1): Lynch syndrome (ORPHA:144, occasional)
- MSH2 (mutS homolog 2): Lynch syndrome (ORPHA:144, occasional)
- MSH6 (mutS homolog 6): Lynch syndrome (ORPHA:144, occasional)
- MUTYH (mutY DNA glycosylase): Familial colorectal cancer Type X (ORPHA:440437, occasional)
- NPAT (nuclear protein, coactivator of histone transcription): Familial colorectal cancer Type X (ORPHA:440437, occasional)
- PIK3CA (phosphatidylinositol-4,5-bisphosphate 3-kinase catalytic subunit alpha): Lynch syndrome (ORPHA:144, occasional)
- PMS1 (PMS1 homolog 1, mismatch repair system component): Lynch syndrome (ORPHA:144, occasional)
- PMS2 (PMS1 homolog 2, mismatch repair system component): Lynch syndrome (ORPHA:144, occasional)
- POLD1 (DNA polymerase delta 1, catalytic subunit): Familial colorectal cancer Type X (ORPHA:440437, occasional)
- POLE (DNA polymerase epsilon, catalytic subunit): Familial colorectal cancer Type X (ORPHA:440437, occasional)
- RPS20 (ribosomal protein S20): Familial colorectal cancer Type X (ORPHA:440437, occasional)
- SEMA4A (semaphorin 4A): Familial colorectal cancer Type X (ORPHA:440437, occasional)
- TGFBR2 (transforming growth factor beta receptor 2): Lynch syndrome (ORPHA:144, occasional)

Further genes annotated to more specific terms (86):
- ACAN (aggrecan)
- ACP5 (acid phosphatase 5, tartrate resistant)
- ACVR1 (activin A receptor type 1)
- ADA2 (adenosine deaminase 2)
- ADAR (adenosine deaminase RNA specific)
- AKT1 (AKT serine/threonine kinase 1)
- ALX4 (ALX homeobox 4)
- ANAPC1 (anaphase promoting complex subunit 1)
- APC (APC regulator of Wnt signaling pathway)
- ATP7A (ATPase copper transporting alpha)
- CDKN2A (cyclin dependent kinase inhibitor 2A)
- CHD6 (chromodomain helicase DNA binding protein 6)
- CHRNG (cholinergic receptor nicotinic gamma subunit)
- COL11A2 (collagen type XI alpha 2 chain)
- COL2A1 (collagen type II alpha 1 chain)
- CST3 (cystatin C)
- EXT1 (exostosin glycosyltransferase 1)
- EXT2 (exostosin glycosyltransferase 2)
- FGFR3 (fibroblast growth factor receptor 3)
- GATA1 (GATA binding protein 1)
- GLI3 (GLI family zinc finger 3)
- HEATR3 (HEAT repeat containing 3)
- IDH1 (isocitrate dehydrogenase (NADP(+)) 1)
- IDH2 (isocitrate dehydrogenase (NADP(+)) 2)
- IFIH1 (interferon induced with helicase C domain 1)
- IFNG (interferon gamma)
- IPO8 (importin 8)
- LMNA (lamin A/C)
- LSM11 (LSM11, U7 small nuclear RNA associated)
- MAD1L1 (mitotic arrest deficient 1 like 1)
- MDM2 (MDM2 proto-oncogene)
- MSX2 (msh homeobox 2)
- MTAP (methylthioadenosine phosphorylase)
- NFATC2 (nuclear factor of activated T cells 2)
- NR4A3 (nuclear receptor subfamily 4 group A member 3)
- PDE11A (phosphodiesterase 11A)
- PFN1 (profilin 1)
- PHF21A (PHD finger protein 21A)
- POLR1B (RNA polymerase I subunit B)
- POLR1C (RNA polymerase I and III subunit C)
- POLR1D (RNA polymerase I and III subunit D)
- PORCN (porcupine O-acyltransferase)
- PRKAR1A (protein kinase cAMP-dependent type I regulatory subunit alpha)
- PTEN (phosphatase and tensin homolog)
- PTH1R (parathyroid hormone 1 receptor)
- PTPN11 (protein tyrosine phosphatase non-receptor type 11)
- RAD21 (RAD21 cohesin complex component)
- RB1 (RB transcriptional corepressor 1)
- RECQL4 (RecQ like helicase 4)
- RNASEH2A (ribonuclease H2 subunit A)
- RNASEH2B (ribonuclease H2 subunit B)
- RNASEH2C (ribonuclease H2 subunit C)
- RNU7-1 (RNA, U7 small nuclear 1)
- RPL11 (ribosomal protein L11)
- RPL15 (ribosomal protein L15)
- RPL18 (ribosomal protein L18)
- RPL26 (ribosomal protein L26)
- RPL27 (ribosomal protein L27)
- RPL31 (ribosomal protein L31)
- RPL35 (ribosomal protein L35)
- RPL35A (ribosomal protein L35a)
- RPL5 (ribosomal protein L5)
- RPL8 (ribosomal protein L8)
- RPL9 (ribosomal protein L9)
- RPS10 (ribosomal protein S10)
- RPS15A (ribosomal protein S15a)
- RPS17 (ribosomal protein S17)
- RPS19 (ribosomal protein S19)
- RPS24 (ribosomal protein S24)
- RPS26 (ribosomal protein S26)
- RPS27 (ribosomal protein S27)
- RPS28 (ribosomal protein S28)
- RPS29 (ribosomal protein S29)
- RPS7 (ribosomal protein S7)
- SAMHD1 (SAM and HD domain containing deoxynucleoside triphosphate triphosphohydrolase 1)
- SHOX (SHOX homeobox)
- SOX6 (SRY-box transcription factor 6)
- SQSTM1 (sequestosome 1)
- TCOF1 (treacle ribosome biogenesis factor 1)
- TP53 (tumor protein p53)
- TREX1 (three prime repair exonuclease 1)
- TRPS1 (transcriptional repressor GATA binding 1)
- TSC1 (TSC complex subunit 1)
- TSC2 (TSC complex subunit 2)
- TSR2 (TSR2 ribosome maturation factor)
- WRN (WRN RecQ like helicase)

Phenotype: Neoplasm of the skeletal system
A tumor (abnormal growth of tissue) of the skeleton.
Identifier: HP:0010622
Synonyms: Skeletal tumor; Skeletal tumour
Parent terms: is a Neoplasm by anatomical site; is a Abnormal skeletal morphology
Child terms with annotated genes: Osteosarcoma (38); Chondrosarcoma (6); Chordoma (3); Giant cell tumor of bone (2); Enchondroma (23); Osteochondroma (8); Osteoma (1); Exostoses (21)
